Organism: Homo sapiens
Source: Harmonizome dataset DisGeNET Gene-Disease Associations
Set type: disease
Association: gene-disease associations curated from genetic association studies
Measurement: genetic association by data aggregation from genome-wide association and other genetic association studies

Genes (109):
ABCC8 ABCC9 ACADM ACSBG1 ADRA1A ADRB1 AKAP9 ALG10 ALG10B ANK2 AR CACNA1C CACNA1D CACNB3 CAD CALM1 CALM2 CALM3 CAV1 CAV3 CAVIN1 CD59 CNTN3 COL4A2 COL4A5
CRX CUZD1 CYP1A1 DMBT1 DSP EIF2AK3 EPHA3 FLNC FSD1 FSD1L FXN GAST GJA5 GJB3 GOLGA2 HCN4 HFE HRAS HSP90AA1 HSPA1A HSPA1B HSPA2 HSPA4 IER3IP1 KCNA4
KCNA5 KCNB1 KCND2 KCND3 KCNE1 KCNE2 KCNE3 KCNE5 KCNH2 KCNJ11 KCNJ2 KCNJ5 KCNJ9 KCNK3 KCNQ1 KCNQ2 KCNQ3 KCNQ4 LDLR LIN28A LMNA LYPD4 MINK1 MT-ND1 MUC2
MYBPC3 MYH7 NOS1AP PELI1 PICALM PMP22 POLR3A POMC POU5F1 PPARD PRDM6 PRL PTEN RAB11B RNF207 RPGR RYR2 SCD SCN10A SCN1B SCN4B SCN5A SLC18A2 SLC2A5 SLN
SNAP91 SNTA1 SQLE SSUH2 TAT TBX20 TDP2 TECRL TRDN

Gene set: Long Qt Syndrome
An autosomal genetic disease that is characterized by delayed repolarization of the heart following a heartbeat increases the risk of episodes of torsade de pointes (TDP, a form of irregular heartbeat that originates from the ventricles). (Human Disease Ontology, DOID_2843)
Link: https://www.disgenet.org/browser/0/1/0/C1833154
